Gene set: Type 1 diabetes with renal manifestations
Species: Homo sapiens
Database: Enrichr library PheWeb 2019
Set type: genes mapped to variants associated with a trait
Resource: http://pheweb.sph.umich.edu/

Genes (64):
- LY6G6F (lymphocyte antigen 6 family member G6F)
- SLC44A4 (solute carrier family 44 member 4)
- TNXB (tenascin XB)
- KCNIP1 (potassium voltage-gated channel interacting protein 1)
- CX3CR1 (C-X3-C motif chemokine receptor 1)
- PALM3 (paralemmin 3)
- APOM (apolipoprotein M)
- MEGT1
- FAM81A (family with sequence similarity 81 member A)
- HSPA1A (heat shock protein family A (Hsp70) member 1A)
- HLA-DQA1 (major histocompatibility complex, class II, DQ alpha 1)
- ABHD16A (abhydrolase domain containing 16A, phospholipase)
- MPIG6B (megakaryocyte and platelet inhibitory receptor G6b)
- CORIN (corin, serine peptidase)
- NUDT12 (nudix hydrolase 12)
- NOTCH4 (notch receptor 4)
- TSBP1 (testis expressed basic protein 1)
- SNHG32 (small nucleolar RNA host gene 32)
- HLA-DRA (major histocompatibility complex, class II, DR alpha)
- CSNK2B-LY6G5B-1181
- CSNK2B (casein kinase 2 beta)
- NSMCE1 (NSE1 component of SMC5/6 complex)
- ATF6B (activating transcription factor 6 beta)
- MICA (MHC class I polypeptide-related sequence A)
- GCNT3 (glucosaminyl (N-acetyl) transferase 3, mucin type)
- VARS1 (valyl-tRNA synthetase 1)
- RAD18 (RAD18 E3 ubiquitin protein ligase)
- HLA-DOB (major histocompatibility complex, class II, DO beta)
- CCR8 (C-C motif chemokine receptor 8)
- VWA7 (von Willebrand factor A domain containing 7)
- HLA-B (major histocompatibility complex, class I, B)
- RBFOX1 (RNA binding fox-1 homolog 1)
- LSM2 (LSM2 homolog, U6 small nuclear RNA and mRNA degradation associated)
- CLEC14A (C-type lectin domain containing 14A)
- ENSG00000250264
- PRRC2A (proline rich coiled-coil 2A)
- PHEX (phosphate regulating endopeptidase X-linked)
- MSH5-SAPCD1 (MSH5-SAPCD1 readthrough (NMD candidate))
- BAG6 (BAG cochaperone 6)
- LY6G6C (lymphocyte antigen 6 family member G6C)
- HSPA1L (heat shock protein family A (Hsp70) member 1 like)
- NEU1 (neuraminidase 1)
- BTNL2 (butyrophilin like 2)
- C2 (complement C2)
- MIR1199 (microRNA 1199)
- DDAH2 (DDAH family member 2, ADMA-independent)
- PPT2-EGFL8 (PPT2-EGFL8 readthrough (NMD candidate))
- NBPF8 (NBPF member 8)
- CCDC185 (coiled-coil domain containing 185)
- TAP2 (transporter 2, ATP binding cassette subfamily B member)
- HLA-DRB1 (major histocompatibility complex, class II, DR beta 1)
- CAV3 (caveolin 3)
- PPT2 (palmitoyl-protein thioesterase 2)
- KCNIP4 (potassium voltage-gated channel interacting protein 4)
- HLA-DQA2 (major histocompatibility complex, class II, DQ alpha 2)
- PRRT1 (proline rich transmembrane protein 1)
- C1QL1 (complement C1q like 1)
- MET (MET proto-oncogene, receptor tyrosine kinase)
- WHR1 (winged helix repair factor 1)
- HLA-DQB1 (major histocompatibility complex, class II, DQ beta 1)
- CLIC1 (CLIC family member 1)
- MSH5 (mutS homolog 5)
- DYNLRB2 (dynein light chain roadblock-type 2)
- XXBAC-BPG32J3.20
